Cell type: CD45+ Immune cell, Pancreatic duct
Species: Mus musculus
Database: CellMarker 2.0
Cell Ontology: CL:0000738
Papers: Single-cell transcriptome analysis defines heterogeneity of the murine pancreatic ductal tree. eLife 2021 (PMID 34009124)
Tissue: Pancreatic duct
Condition: normal

Marker genes (1):
- Ptprc (protein tyrosine phosphatase receptor type C): experiment (PMID 34009124)
